Organism: Gallus gallus
Source: Gene Ontology annotations
Aspect: biological process
Evidence codes: IEA electronic annotation

Genes annotated directly (3):
- GORASP1 (golgi reassembly stacking protein 1): involved in, IEA
- GORASP2 (golgi reassembly stacking protein 2): involved in, IEA
- NECTIN3 (nectin cell adhesion molecule 3): involved in, IEA

Further genes annotated to more specific terms (35):
- AMN (amnion associated transmembrane protein)
- ANK3 (ankyrin 3)
- BLZF1 (basic leucine zipper nuclear factor 1)
- GGA1 (golgi associated, gamma adaptin ear containing, ARF binding protein 1)
- GGA2 (golgi associated, gamma adaptin ear containing, ARF binding protein 2)
- GGA3 (golgi associated, gamma adaptin ear containing, ARF binding protein 3)
- GOLGA4 (golgin A4)
- GOLGA7 (golgin A7)
- GOLPH3 (golgi phosphoprotein 3)
- GOLPH3L (golgi phosphoprotein 3 like)
- GRIP1 (glutamate receptor interacting protein 1)
- GRIP2 (glutamate receptor interacting protein 2)
- KRT18 (keratin 18)
- LRRC7 (leucine rich repeat containing 7)
- NSF (N-ethylmaleimide sensitive factor, vesicle fusing ATPase)
- NSG1 (neuronal vesicle trafficking associated 1)
- OPTN (optineurin)
- PHAF1 (phagosome assembly factor 1)
- PREPL (prolyl endopeptidase-like)
- RAB10 (RAB10, member RAS oncogene family)
- RAB11A (RAB11A, member RAS oncogene family)
- RAB11FIP3 (RAB11 family interacting protein 3)
- RAB26 (RAB26, member RAS oncogene family)
- RAB31 (RAB31, member RAS oncogene family)
- RAB34 (RAB34, member RAS oncogene family)
- RAB7A (RAB7A, member RAS oncogene family)
- RILPL1 (Rab interacting lysosomal protein like 1)
- RILPL2 (Rab interacting lysosomal protein like 2)
- SCRIB (scribble planar cell polarity protein)
- SORL1 (sortilin related receptor 1)
- SPTBN1 (spectrin beta, non-erythrocytic 1)
- SYS1 (SYS1, golgi trafficking protein)
- TUSC5 (tumor suppressor candidate 5)
- VAMP7 (vesicle associated membrane protein 7)
- VPS35 (VPS35 retromer complex component)

GO term: establishment of protein localization to plasma membrane
The directed movement of a protein to a specific location in a plasma membrane.
Identifier: GO:0061951
Parent terms: is a establishment of protein localization to membrane
Child terms with annotated genes: Golgi to plasma membrane protein transport (23); endosome to plasma membrane protein transport (10); protein transport from ciliary membrane to plasma membrane (2)
